Compound: MUPIROCIN
Species: Homo sapiens
Database: Probes & Drugs

Targets (5):
- HTR2A (5-hydroxytryptamine receptor 2A): biochemical pActivity 4.7
- IARS1 (isoleucyl-tRNA synthetase 1): biochemical pActivity 9.1
- ILES: biochemical pActivity 5.64
- PF3D7_1225100: biochemical pActivity 7.24
- SKA: biochemical pActivity 6.37
